synaptic target recognition (GO:0008039)
Drosophila melanogaster, FlyEnrichr library GO Biological Process 2018

Set type: genes annotated to a Gene Ontology biological process

Genes (46):
- Sema2a (Semaphorin 2a)
- dsd (distracted)
- nrm (neuromusculin)
- NetB (Netrin-B)
- Lsp2 (Larval serum protein 2)
- hig (hikaru genki)
- Mtp (Microsomal triacylglycerol transfer protein)
- Pvf3 (PDGF- and VEGF-related factor 3)
- tey (teyrha-meyrha)
- gek (genghis khan)
- Gli (Gliotactin)
- Fur1 (Furin 1)
- CG6867 (uncharacterized protein)
- Glt (Glutactin)
- Sema1a (Semaphorin 1a)
- Sema2b (Semaphorin 2b)
- dsh (dishevelled)
- tutl (turtle)
- upd1 (unpaired 1)
- Wnt4 (Wnt oncogene analog 4)
- CG8668 (uncharacterized protein)
- CG32373 (uncharacterized protein)
- robo2 (roundabout 2)
- acj6 (abnormal chemosensory jump 6)
- Con (Connectin)
- CG5758 (uncharacterized protein)
- galectin (galectin)
- shf (shifted)
- dpr12 (defective proboscis extension response 12)
- slow (slowdown)
- beat-IIIc (beaten path IIIc)
- Nrx-IV (Neurexin IV)
- Ten-a (Tenascin accessory)
- Drl-2 (Derailed 2)
- Ten-m (Tenascin major)
- Tmep (Transmembrane endosomal protein)
- Npc2a (Niemann-Pick type C-2a)
- CG7179 (uncharacterized protein)
- pot (papillote)
- Sulf1 (Sulfated)
- fz2 (frizzled 2)
- wdp (windpipe)
- ab (abrupt)
- Tl (Toll)
- Fas3 (Fasciclin 3)
- CG2901 (uncharacterized protein)
